Disease: Osteoarthrosis, localized, not specified whether primary or secondary
Species: Homo sapiens
Database: DisGeNET, all sources
UMLS: C0157946
Class: Disease or Syndrome

Score 0.1 to 0.3 (28):
ACAN AGER ATP7A BMP7 BMPR1A CASP3 CASP9 CAV1 CDKN2A COL2A1 COL9A1 COL11A1 ERG IHH IL1B SMAD3 MATN3 MMP13 ENPP1 PECAM1 SERPINA1 TGFBR1 GDF5 TNFSF10 TNFRSF10A
ADAMTS5 ERRFI1 NAPEPLD
